Organism: Homo sapiens
Source: Harmonizome dataset WikiPathways Pathways 2024
Set type: pathway
Association: protein-pathway associations from curated pathways
Measurement: association by literature curation

Genes (110):
ABCA1, ACACA, AHSP, AQP1, ARHGEF7, ASNS, ATP10D, ATP1B2, C1QTNF12, CALM1, CAMK1, CAMK4, CAMKK2, CCL5, CCND1, CCNE1, CCR9, CD28, CDC25A, CDH1, CHRM3, CPOX, CREB1, CRTC2, CTSE,
CXCL11, CYB5R3, DNM1L, ENHO, EP300, EPOR, ERMAP, FAM20C, FASN, FIS1, GALNT9, GATM, GCK, GIT1, HDAC4, HFE, HIF1A, HK1, HK2, HMBS, HMOX1, ICAM1, IFI44L, IL15, IRGC,
KDR, KEAP1, KLF1, MAF, MAMDC2, MAP1LC3A, MAP1LC3B, MAPK1, MAPK3, MID1, MS4A3, MTOR, MX2, NEDD4L, NFATC2, NFE2L2, NLRP1, NOS1, OASL, PAK1, PARP1, PCK2, PFKFB2, PFKFB3, PLAC8,
RAC1, RAF1, RASGRP1, RELA, RHAG, RHD, RPS6, RPS6KB1, RPTOR, S100A8, SELL, SFI1, SIRT1, SLC25A21, SLC2A1, SLC2A4, SLC38A5, SLCO3A1, SMC1A, SPINT1, SPIRE1, SQSTM1, SREBF1, STIM1, TBXT,
TMEM176B, TNF, TRPV4, TSC1, TSPAN33, TSPAN8, ULK1, VCAM1, WDR35, WFS1

Set: CAMKK2 pathway
Link: https://www.wikipathways.org/pathways/WP4874.html
